Disease: Diamond-Blackfan anemia 14 with mandibulofacial dysostosis
Species: Caenorhabditis elegans
Database: Alliance of Genome Resources disease annotations
Description: A Diamond-Blackfan anemia characterized by Diamond-Blackfan anemia, bilateral microtia, and cleft palate that has material basis in hemizygous mutation in the TSR2 gene on chromosome Xp11.22.
Identifier: DOID:0111897
Synonyms: DBA14; TSR2-RELATED CONDITION
Parent terms: is a X-linked recessive disease; is a Diamond-Blackfan anemia; is a Mandibulofacial Dysostosis
Evidence codes: IEA electronic annotation

Associated genes (1):
- tsr-2 (Pre-rRNA-processing protein TSR2 homolog): implicated via orthology, IEA based on TSR2 (Hsa)
